# Desmoplastic infantile astrocytoma

Organism: Homo sapiens
Source: Enrichr library Rare Diseases AutoRIF ARCHS4 Predictions
Set type: genes associated with a disease
Resource: https://amp.pharm.mssm.edu/geneshot/

Genes (200):
ABCE1, ACSL4, AHCY, AK4, ANAPC1, ANLN, API5, ARHGAP11A, ASPM, ATAD2, ATIC, BIRC5, BLM, BMS1, BRCA2, BUB1, BUB1B, BZW1, C5, CCNA2, CCNB1, CCT3, CCT5, CCT6A, CCT7,
CCT8, CDC25A, CDC6, CDCA2, CDCA5, CENPE, CENPF, CEP55, CIP2A, CKAP2, CKAP2L, CKAP5, CNOT1, CSE1L, CSNK2A1, CTPS1, DDX21, DEK, DEPDC1, DEPDC1B, DHX15, DHX9, DTL, ECT2, EIF2S1,
EIF2S3, EIF3A, EPRS1, ETF1, FANCI, FEN1, FGA, FGB, FOXM1, FRAS1, G3BP1, GART, GDI2, GLDC, GLUD1, GMPS, GPC3, HAUS6, HEATR1, HNRNPA2B1, HNRNPA3, HNRNPC, HNRNPR, HNRNPU, HS2ST1,
HSP90AB1, HSPA9, HSPD1, HUWE1, IARS1, IDH1, IGF2BP3, ILF2, ILF3, INCENP, IPO5, IPO7, ITIH2, KIF11, KIF14, KIF15, KIF20A, KIF20B, KIF23, KIF2C, KIF4A, KIFC1, KNTC1, KPNB1, LARP1,
LARP4, LMNB1, LMNB2, LRPPRC, MAPK6, MAPRE1, MASTL, MCM3, MCM4, MCM7, MCM8, MELK, MTHFD2, MYBL2, NAA15, NAA50, NCAPD2, NCAPD3, NCAPG, NCAPG2, NCAPH, NDC1, NEMP1, NOLC1, NONO,
NPM1, NSD2, NUDT21, NUP107, NUP153, NUP155, NUP205, NUP50, NUSAP1, PAICS, PARP1, PDIA6, PLK1, PLK4, POLA1, PPAT, PPP6R3, PRC1, PRDX3, PRKDC, PRPF40A, PSAT1, QSER1, RACGAP1, RAD21,
RAN, RANBP2, RBM12, RFC3, RFWD3, RRM1, RRM2, SELENOI, SERBP1, SFPQ, SHCBP1, SLC16A1, SLC25A13, SMARCC1, SMC1A, SMC2, SMC3, SMC4, SMLR1, SNX5, SPAG5, SRPK1, SRSF10, SRSF3, SSRP1,
STK26, SUPT16H, SYNCRIP, TARS1, TICRR, TMPO, TOP2A, TOPBP1, TPR, TPX2, TRIM24, TSR1, TTF2, TTK, UBA2, USP7, UTP20, WAPL, WDHD1, WDR43, WWC2, XPO1, XPOT, XRCC5, XRCC6
